GO term: superoxide metabolic process
Species: Candida tropicalis MYA-3404
Database: Gene Ontology annotations
Description: The chemical reactions and pathways involving superoxide, the superoxide anion O2- (superoxide free radical), or any compound containing this species.
Identifier: GO:0006801
Synonyms: oxygen free radical metabolic process; oxygen free radical metabolism; superoxide free radical metabolic process; superoxide free radical metabolism; superoxide metabolism
Parent terms: is a reactive oxygen species metabolic process
Child terms with annotated genes: removal of superoxide radicals (1)
Aspect: biological process
Evidence codes: IEA electronic annotation

Genes annotated directly: acts upstream of or within, IEA (6):
- CCS1 (copper chaperone)
- SOD6 (Sod6p)
- CTRG_06027 (mitochondrial 37S ribosomal protein mS42)
- SOD2 (superoxide dismutase)
- CTRG_02366 (mitochondrial 37S ribosomal protein mS43)
- CTRG_01132 (uncharacterized protein)

Further genes annotated to more specific terms (1):
TRR1
